Organism: Homo sapiens
Source: DisGeNET, curated associations
Class: Disease or Syndrome; Congenital Abnormality

Associated genes (4):
- BIN1 (bridging integrator 1): score 0.73; CTD, GENOMICS_ENGLAND, ORPHANET, UNIPROT; 4 papers
- SPEG (striated muscle enriched protein kinase): score 0.50; CTD, ORPHANET; 1 papers
- RYR1 (ryanodine receptor 1): score 0.30; ORPHANET; 1 papers
- TTN (titin): score 0.30; ORPHANET; 1 papers

Disease: Myopathy, Centronuclear, Autosomal Recessive
UMLS: C0410204
